[protein]-3-O-(N-acetyl-D-glucosaminyl)-L-serine/L-threonine O-N-acetyl-alpha-D-glucosaminase activity
Macaca mulatta, Gene Ontology annotations

Catalysis of the reaction: 3-O-(N-acetyl-beta-D-glucosaminyl)-L-seryl/L-threonyl-[protein] + H2O = L-seryl//L-threonyl-[protein] + N-acetyl-D-glucosamine.

Identifier: GO:0102571
Parent terms: is a hydrolase activity, hydrolyzing O-glycosyl compounds; is a catalytic activity, acting on a protein
Aspect: molecular function
Evidence codes: IBA biological aspect of ancestor; IEA electronic annotation

Genes annotated directly (1):
- OGA (O-GlcNAcase): enables, IEA; IBA
